transmembrane signaling receptor activity
Bos taurus, Gene Ontology annotations

Combining with an extracellular or intracellular signal and transmitting the signal from one side of the membrane to the other to initiate a change in cell activity or state as part of signal transduction.

Identifier: GO:0004888
Synonyms: transmembrane signalling receptor activity
Parent terms: is a signaling receptor activity
Child terms with annotated genes: complement receptor activity (5); cytokine receptor activity (94); G protein-coupled receptor activity (1322); olfactory receptor activity (927); osmosensor activity (4); death receptor activity (8); netrin receptor activity (5); axon guidance receptor activity (6); glutamate receptor activity (23); hedgehog receptor activity (3); sulfonylurea receptor activity (2); taste receptor activity (20); acetylcholine receptor activity (16); nucleotide receptor activity (21); latrotoxin receptor activity (1); GABA receptor activity (21); semaphorin receptor activity (12); transmembrane receptor protein phosphatase activity (3); transmembrane receptor protein kinase activity (71); immunoglobulin receptor activity (7); MHC class I receptor activity (5); MHC class Ib receptor activity (1); MHC class II receptor activity (2); apolipoprotein A-I receptor activity (2); collagen receptor activity (5); neuregulin receptor activity (1); Wnt receptor activity (10); serotonin receptor activity (5); mechanoreceptor activity (1)
Aspect: molecular function
Further genes annotated only to more specific terms: 1465
Evidence codes: IBA biological aspect of ancestor; IEA electronic annotation; ISS sequence or structural similarity

Genes annotated directly (10):
- CD28 (CD28 molecule): enables, IEA; ISS
- CD79A (CD79a molecule): contributes to, IBA | enables, IEA
- EDAR (ectodysplasin A receptor): enables, IBA; IEA
- GPR158 (G protein-coupled receptor 158): enables, ISS
- LGR4 (leucine rich repeat containing G protein-coupled receptor 4): enables, ISS; IEA
- LGR5 (leucine rich repeat containing G protein-coupled receptor 5): enables, ISS
- LYVE1 (lymphatic vessel endothelial hyaluronan receptor 1): enables, IBA; IEA
- SLC22A17 (solute carrier family 22 member 17): enables, ISS
- TLR6 (toll like receptor 6): contributes to, IEA | enables, IEA
- TMIGD2 (transmembrane and immunoglobulin domain containing 2): contributes to, IBA

Genes annotated directly: enables, IBA (39):
- G5E5B4
- KIR3DS1 (killer cell immunoglobulin-like receptor, three domains, short cytoplasmic tail, 1)
- KIR3DL2 (killer cell immunoglobulin-like receptor, three domains, long cytoplasmic tail, 2)
- CLEC1A (C-type lectin domain family 1 member A)
- KLRJ1 (killer cell lectin-like receptor family J member 1)
- TREM1 (triggering receptor expressed on myeloid cells 1)
- LOC100852061 (killer cell immunoglobulin-like receptor 2DS2)
- PECAM1 (platelet and endothelial cell adhesion molecule 1)
- FCRL1 (Fc receptor like 1)
- HAVCR2 (hepatitis A virus cellular receptor 2)
- LMBR1 (limb development membrane protein 1)
- PLA2R1 (phospholipase A2 receptor 1)
- NCR1 (natural cytotoxicity triggering receptor 1)
- CD300LF (CD300 molecule like family member f)
- CD300LG (CD300 molecule like family member g)
- FCAR (Fc alpha receptor)
- CD44 (CD44 molecule)
- FCRL3 (Fc receptor like 3)
- FCRL5 (Fc receptor like 5)
- IGSF1 (immunoglobulin superfamily member 1)
- LOC513869 (NKG2-A/NKG2-B type II integral membrane protein)
- MILR1 (mast cell immunoglobulin like receptor 1)
- LY75 (lymphocyte antigen 75)
- LOC112444752 (anthrax toxin receptor-like)
- NRXN1 (neurexin 1)
- TREML1 (triggering receptor expressed on myeloid cells like 1)
- A1BG (alpha-1-B glycoprotein)
- KREMEN2 (kringle containing transmembrane protein 2)
- LOC101905403 (killer cell lectin-like receptor subfamily I member 1)
- FCMR (Fc mu receptor)
- CD300LB (CD300 molecule-like family member b)
- LOC100848575 (killer cell lectin-like receptor subfamily E member 1)
- NKG2C (NKG2C protein)
- PILRA (paired immunoglobin like type 2 receptor alpha)
- KLRC1 (killer cell lectin-like receptor subfamily C, member 1)
- LMBR1L (limb development membrane protein 1 like)
- FCRLA (Fc receptor like A)
- CD300A (CD300a molecule)
- PIGR (polymeric immunoglobulin receptor)

Genes annotated directly: enables, IEA (149):
A0A3Q1LKK6 A0A3Q1MBI9 A0AAA9SGW7 A0AAA9T5B9 ADCYAP1R1 ADGRA1 ADGRA2 ADGRA3 ADGRB1 ADGRB2 ADGRB3 ADGRD1 ADGRD2 ADGRE1 ADGRE3 ADGRE4 ADGRE5 ADGRF1 ADGRF2 ADGRF3 ADGRF4 ADGRF5 ADGRG1 ADGRG2 ADGRG3
ADGRG5 ADGRG6 ADGRG7 ADGRL1 ADGRL2 ADGRL3 ADGRL4 ADGRV1 BMPR1B CALCR CALCRL CD247 CD27 CD69 CD79B CELSR1 CELSR2 CELSR3 CHADL CHRNA1 CHRNA10 CHRNA2 CHRNA3 CHRNA4 CHRNA5
CHRNA6 CHRNA7 CHRNA9 CHRNB1 CHRNB2 CHRNB3 CHRNB4 CHRND CHRNE CHRNG CRHR1 CRHR2 EGFR EPHB3 EPOR ERBB2 FAS FCER1G FLT3 FZD1 FZD10 FZD2 FZD3 FZD4 FZD5
FZD6 FZD7 FZD9 GABRA1 GABRA2 GABRA3 GABRA4 GABRA5 GABRA6 GABRB1 GABRB2 GABRB3 GABRD GABRE GABRG1 GABRG2 GABRG3 GABRP GABRQ GABRR2 GABRR3 GCGR GFRA3 GHRHR GIPR
GLP1R GLP2R GLRA1 GLRA3 GLRA4 GLRB GPR157 HTR3A HTR3B HTR3C IL21R IL27RA ITGAL KLRF1 LAG3 LOC100299045 LOC100300051 LOC100337044 LOC100337081 LOC107131239 LOC112441549 LOC616094 LRP8 MRGPRX NOTCH1
PDCD1 PLXNA2 PLXNB2 PTH1R PTH2R RYK SCTR SELE SEMA4D SMO SPN TGFBR3 THBD TLR10 TLR2 TLR3 TLR4 TLR5 TNFRSF11A TNFRSF8 TREM2 VIPR1 VIPR2 ZACN

Genes annotated directly: enables, IEA; IBA (5):
- CD3D (CD3 delta subunit of T-cell receptor complex)
- CD3E (CD3 epsilon subunit of T-cell receptor complex)
- CD3G (CD3 gamma subunit of T-cell receptor complex)
- CD72 (CD72 molecule)
- NFAM1 (NFAT activating protein with ITAM motif 1)
